# 3MC syndrome 1

Organism: Rattus norvegicus
Source: Rat Genome Database disease ontology annotations
Evidence codes: ISO sequence orthology

A 3MC syndrome that has material basis in autosomal recessive inheritance of homozygous mutation in the mannan binding lectin serine peptidase 1 gene (MASP1) on chromosome 3q27.

Genes annotated directly (2):
- Colec11 (collectin sub-family member 11): ISO from CTD PMID:21258343
- Masp1 (MBL associated serine protease 1): ISO from OMIM; ISO from ClinVar PMID:21035106; ISO from CTD PMID:21258343

Identifier: DOID:0060575
Synonyms: 3MC1; craniosynostosis with lid anomalies; MASP1-RELATED CONDITION; MASP1-RELATED DISORDERS; Michels syndrome; oculopalatoskeletal syndrome
Parent terms: is a 3MC syndrome; is a craniosynostosis; is a Eye Abnormalities
